Organism: Caenorhabditis elegans
Source: miRecords validated targets

Validated targets (2):
- ptc-1 (Protein patched homolog 1;SSD domain-containing protein): PMID 20091141
- mdl-1 (Mad-like protein 1): PMID 20091141

microRNA: cel-miR-64
